Transcription factor: Tcf12 (transcription factor 12) (part 8 of 8)
Species: Mus musculus
Database: UniBind robust binding sites
Method: ChIP-seq peaks with a well-placed motif match, within 1000 bases of a transcription start site; from most of the collection's experiments

Genes with a site, most supported first, continued:
Tmc2, ENSMUSG00000077004, ENSMUSG00000089662, Mir6973b, Adam33, Siglec1, Gm14282, Erv3, Prnd, Gm14052, Tmem230, Prokr2, ENSMUSG00000081662, Gm22245, ENSMUSG00000085911, Ndufaf5, Esf1, Bfsp1, ENSMUSG00000085127, Ovol2, ENSMUSG00000084837, Sec23b, Smim26, Nkx2-4, ENSMUSG00000086509,
Nkx2-2, 6430503K07Rik, ENSMUSG00000098763, Sstr4, Gm14120, Gm25866, Gm14133, Syndig1, Zfp1001, 3300002I08Rik, Gm14121, ENSMUSG00000082341, Rspo4, Rspo4os, Gm27343, Defb29, ENSMUSG00000089684, 1700030C14Rik, Cox4i2, Mylk2, Ttll9, ENSMUSG00000089499, Bpifb2, Bpifa5, Bpifb1,
Pxmp4, Chmp4b, 2310005A03Rik, Mir499, Mmp24, Eif6, Gm16098, Sack1c, Gdf5, Gm37790, ENSMUSG00000074629, ENSMUSG00000077990, 2010009K17Rik, Gm20412, Gm23925, Gm25129, Adig, 4933416E03Rik, Gm14223, 9130015L21Rik, Mafb, ENSMUSG00000078955, Gm14221, Gm14242, Gm14241,
Gm29229, Gm22936, Ift52, Tox2, Hnf4aos, Hnf4a, Ada, ENSMUSG00000086179, Spint3, Wfdc6a, Wfdc6b, Wfdc8, Wfdc10, Wfdc9, Tnnc2, Spata25, Mmp9, Cdh22, Gm25569, Slc35h1, Slc13a3, Trp53rka, Gm28163, ENSMUSG00000092796, Sulf2,
ENSMUSG00000085618, ENSMUSG00000088926, Gm11467, ENSMUSG00000085129, Gm14267, ENSMUSG00000093063, Trp53rkb, Ddx27, Gm23201, ENSMUSG00000083436, Gm14291, ENSMUSG00000083661, B4galt5, A530013C23Rik, Gm14235, Gm25214, ENSMUSG00000080415, Gm11011, Tshz2, Bcas1, Gm14266, Gm26489, Rtf2, LOC118568483, ENSMUSG00000093160,
Spo11, Gm20490, Gm18917, Tubb1, Zfp831, 4930591A17Rik, Osbpl2, Rbbp8nl, ENSMUSG00000087550, Bhlhe23, ENSMUSG00000085428, Ythdf1, Col20a1, Lime1, Abhd16b, Uckl1os, Uckl1, Lkaaear1, Oprl1, ENSMUSG00000103881, 2700069I18Rik, ENSMUSG00000103848, Gm23592, Gm17806, Snx16,
Ca13, Armc1, Trim55, BC002189, Hltf, Gm43525, Gm31693, ENSMUSG00000088115, Naaladl2, Nlgn1, ENSMUSG00000074664, Tnfsf10, Mir3092, Fndc3b, ENSMUSG00000109716, Gm38066, Gm37652, Lrrc34, Samd7, Gm2979, Kcnmb3, Ccdc39, Atp11b, Adad1, Fgf2,
ENSMUSG00000054779, Gm43820, ENSMUSG00000106441, Gm26404, Gm7815, ENSMUSG00000086181, Slc25a31, ENSMUSG00000105258, Gm37533, ENSMUSG00000099285, Pcdh18, ENSMUSG00000103012, Gm38334, ENSMUSG00000104166, Mgst2, Gm37261, Gm38000, Gm38252, Gm37465, Gm37170, Gm38034, Gm30292, C130075A20Rik, ENSMUSG00000106270, Ufm1,
Gm8109, Sertm1, Ccdc169, ENSMUSG00000105302, Gm43548, Tm4sf1, Gm26671, Gm9645, 1700007F19Rik, ENSMUSG00000104586, ENSMUSG00000106553, ENSMUSG00000105226, Gpr171, ENSMUSG00000036381, Gm2756, Gm37488, Gm38326, ENSMUSG00000102564, ENSMUSG00000104489, ENSMUSG00000103502, Gpr149, Mme, Gm34240, Gm16129, Gm26850,
A330015K06Rik, Mlf1, Gm25919, 4930402C01Rik, Il12a, Ift80, Smc4, Arl14, Sptssb, Slitrk3, Gm37685, Fnip2, Tmem144, ENSMUSG00000103181, Gria2, Asic5, Map9, ENSMUSG00000087902, Fgg, Fga, Gatb, ENSMUSG00000085527, Mab21l2, Cd1d2, Cd1d1,
Gm37855, Lrrc71, Gpatch4, Ttc24, Paqr6, Slc25a44, Ssr2, ENSMUSG00000093390, 1500004A13Rik, Gon4l, Pklr, Clk2, Gba1, Dpm3, Flad1, She, Hax1, Gm19710, Ltap1, Ubap2l, Gm53012, Mir190b, Gm23723, Gm43712, Rps27,
ENSMUSG00000105350, ENSMUSG00000077085, Sprr2k, Sprr1a, Gm4202, Crnn, Flg, S100a11, ENSMUSG00000105708, Celf3, Selenbp2, Psmb4, Gm26279, Gm15265, Lysmd1, Scnm1, Tnfaip8l2, Bnipl, Anxa9, Setdb1, Gm4349, Aph1a, Plekho1, Mtmr11, Gm22027,
H3c15, H2ac19, ENSMUSG00000106587, Gm20628, ENSMUSG00000095701, Gm21960, Gm43534, Hjv, Polr3gl, Rbm8a, 6330549D23Rik, Itga10, Rpl21-ps11, Rnf115, Polr3c, 4930442L01Rik, 4930573H18Rik, Gm42508, Gm43073, Mir7225, Reg4, ENSMUSG00000085121, ENSMUSG00000080832, Gdap2, Wdr3,
4930406D18Rik, Gm43121, Vtcn1, Trim45, Gm12490, Gm43135, Gm43134, Gm43241, Gm42682, Ampd1, Gm43066, Ptpn22, ENSMUSG00000104973, Gm43581, Gm29560, ENSMUSG00000089999, ENSMUSG00000106105, 2010016I18Rik, Lamtor5, ENSMUSG00000105872, Gstm7, Gstm3, Gm12525, Psrc1, Gm12522,
Gm27244, Gpsm2, Aknad1, Prpf38b, Amy1, Col11a1, Gm43749, ENSMUSG00000104607, Lrrc39, Gm18430, ENSMUSG00000106455, A730020M07Rik, Gm43607, Gm43568, Gm43744, Snora24, ENSMUSG00000104960, Ndst4, Camk2d, Gm43009, ENSMUSG00000105469, Gm16958, Gm43697, Gm42630, ENSMUSG00000092701,
Gm42697, Lrit3, Ostc, ENSMUSG00000106095, Gm23196, Ints12, Gstcd, ENSMUSG00000105595, Gm30648, Cxxc4, Tacr3, Cenpe, Bdh2, Slc9b2, 4933401H06Rik, ENSMUSG00000105545, Gm567, ENSMUSG00000105325, Gm5105, Gm43691, Adh5, Stpg2, Gbp7, ENSMUSG00000105811, ENSMUSG00000106057,
ENSMUSG00000104841, Gm16215, Odf2l, ENSMUSG00000105619, Gm43334, 4930503B20Rik, ENSMUSG00000048652, Adgrl2, Gm43573, ENSMUSG00000106515, Gm43470, Fubp1, Gm43859, AI115009, ENSMUSG00000090163, 4930482G09Rik, Gm25757, Cryz, Tyw3, Gm43527, ENSMUSG00000083186, Rps20, Gm24016, ENSMUSG00000083228, ENSMUSG00000085295,
Gm11803, ENSMUSG00000086233, Cfap418, ENSMUSG00000106355, ENSMUSG00000080663, ENSMUSG00000085027, Rbm12b2, Gm37985, Otud6b, 4930480G23Rik, Pnisr, Gm11891, Gm11909, Gm11918, Map3k7, ENSMUSG00000087049, Bach2os, Gabrr1, Cnr1, Gm12753, Cfap206, Platr9, ENSMUSG00000082709, Gm25581, Gm12391,
ENSMUSG00000095871, Aqp7, Gm25637, ENSMUSG00000065873, ENSMUSG00000087623, Gm12405, Galt, Cimip2b, Sit1, Ccdc107, Rmrp, ENSMUSG00000087142, Msmp, Npr2, ENSMUSG00000092675, Or13c7, Pax5, Gm12493, Trmt10b, Gm22055, Gm829, ENSMUSG00000085876, Tmod1, ENSMUSG00000082242, ENSMUSG00000087500,
ENSMUSG00000098999, Gm26424, Zfp189, Mrpl50, Rnf20, Or13c25, Gm23745, Gm22150, ENSMUSG00000085020, Actl7b, ENSMUSG00000099002, Gm25053, Gm12530, Gm12538, Musk, ENSMUSG00000086470, Ecpas, Gm12593, Prpf4, Cdc26, Rnf183, ENSMUSG00000085223, Ambp, Orm1, Tnfsf8,
Astn2, Tlr4, Gm11751, ENSMUSG00000088367, ENSMUSG00000110373, Mpdz, Gm12914, Gm11266, Gm25899, ENSMUSG00000080793, Bnc2, ENSMUSG00000086413, Cntln, Haus6, Dennd4c, Mir491, Gm13273, Gm13282, Gm49891, Gm12607, Gm12608, ENSMUSG00000098669, Mir6402, ENSMUSG00000095856, Ift74,
Tek, ENSMUSG00000081030, ENSMUSG00000052767, ENSMUSG00000085835, Cyp2j13, Cyp2j9, ENSMUSG00000085710, ENSMUSG00000082388, Gm37556, Gm12682, Ror1, Cachd1, Gm25124, 0610043K17Rik, Gm12726, ENSMUSG00000086249, Gm37253, Pcsk9, Bsnd, Tmem61, Gm53010, Cimap2, Dio1, ENSMUSG00000087195, 4933424M12Rik,
4930407G08Rik, Slc1a7, Shisal2a, Rab3b, ENSMUSG00000088014, Eps15, ENSMUSG00000085256, Dmrta2, Elavl4, Slc5a9, Trabd2b, Gm12830, Gm23230, Foxe3, Cyp4b1-ps1, Nasp, Akr1a1, Prdx1, ENSMUSG00000098491, Mutyh, Toe1, Best4-ps, ENSMUSG00000096280, Tmem53, Armh1,
Dph2, Mir7226, ENSMUSG00000080857, Tmem125, Ebna1bp2, Cfap57, Or13p4, Or10ak14, Gm12863, Gm12866, Tmem269, Ppih, Gm12957, Gm12890, Mycl, Oxct2a, ENSMUSG00000087307, ENSMUSG00000082062, ENSMUSG00000094403, Stk40, Gm12946, Thrap3, Gjb5, Gm12958, Gm12968,
ENSMUSG00000084011, Bsdc1, Lck, Mir8119, Iqcc, Mir7016, E330017L17Rik, Ldc1, ENSMUSG00000093793, ENSMUSG00000095119, Gm26716, A930031H19Rik, ENSMUSG00000078531, Mecr, ENSMUSG00000084869, ENSMUSG00000083368, ENSMUSG00000077323, Gm28872, Snora44, ENSMUSG00000064949, ENSMUSG00000080615, ENSMUSG00000087911, ENSMUSG00000083241, Gpn2, Gm22523,
Lin28a, Gm13061, Cnksr1, Gm13195, 1700021N21Rik, Stpg1, ENSMUSG00000080474, Gm13000, Hmgcl, Gm13009, Asap3, Zfp46, Lactbl1, C1qb, Cela3b, Gm13010, Sh2d5, Kif17, Cda, ENSMUSG00000110296, ENSMUSG00000087943, Gm13029, Gm13016, ENSMUSG00000093071, Padi6,
4930515B02Rik, Szrd1, ENSMUSG00000103366, Hspb7, Casp9, ENSMUSG00000085922, Gm13053, Gm13052, ENSMUSG00000088395, Pramel1, Pramel12, Pramel14, Dhrs3, Zfp990, Zfp268, Gm13231, ENSMUSG00000082334, ENSMUSG00000095096, Zfp981, Gm13135, ENSMUSG00000082248, ENSMUSG00000093975, Nppb, ENSMUSG00000083473, Ubiad1,
Mtor, Angptl7, Gm13203, Cenps, Ube4bos2, Ube4b, Gm24381, Gm16188, ENSMUSG00000084807, Slc2a5, ENSMUSG00000087094, ENSMUSG00000082140, Gm13091, Per3, Hes2, Gm833, Ajap1, ENSMUSG00000097871, Prdm16, ENSMUSG00000087437, Prxl2b, ENSMUSG00000082429, Mib2, Tmem240, 1500002C15Rik,
C1qtnf12, Gm25982, Gm37090, Perm1, Samd11, ENSMUSG00000104950, ENSMUSG00000104656, ENSMUSG00000105864, Gtpbp10, Gm15459, Gm15611, Gm42676, Gm42675, Dnd1-ps, ENSMUSG00000089244, Cdhr17, 4921504A21Rik, Fgl2, Lrrc17, Gm42951, ENSMUSG00000105987, Gm55902, Nos3, Drc11l, 1700022A21Rik,
Wdr86, ENSMUSG00000089475, Gm19088, Galntl5, Actr3b, ENSMUSG00000104651, Gm43611, En2, Gm43610, Lmbr1, Nom1, Gm43386, A230098N10Rik, Il6, Gm4961, Gm42765, Kcnk3, Gm43808, Agbl5, Ucn, Gm43811, Depdc5, Slc5a1, Uvssa, Nkx1-1,
Gm42851, Htt, Mir3097, Hgfac, Htra3, H2af-ps1, Mir7689, Bloc1s4, Gm43701, Gm42506, ENSMUSG00000088707, ENSMUSG00000107307, Gm43762, Tmem128, Zfp518b, Nkx3-2, Gm16015, Gm42982, Gm42983, Gm43506, D5Ertd615e, ENSMUSG00000105020, Mir8117, Gm43177, Sod3,
Gm43685, Gm43686, Sepsecs, ENSMUSG00000106808, Gm43779, Gm43705, Gm42481, Gm17977, Gm43237, Nwd2, ENSMUSG00000104868, Pgcka1, C030018K13Rik, Gm3716, Tlr6, Tmem156, Gm43004, Gm43775, Nsun7, ENSMUSG00000106706, Tmem33, Gm40314, C330024D21Rik, Gm42466, Gabra4,
ENSMUSG00000105865, Gm43499, Fryl, Scfd2, Mir7025, Kit, Pdcl2, 4930432L08Rik, Exoc1, Cracd, ENSMUSG00000103529, Spmap2l, Gm34648, Gm34728, Gm43594, Stap1, Gm5717, Gm42794, ENSMUSG00000007457, Gm28434, Cxcl3, ENSMUSG00000096726, Cxcl10, Mir1961, Gm43682,
ENSMUSG00000104955, ENSMUSG00000067161, Fgf5, Gm11111, ENSMUSG00000090006, 4930522N08Rik, Gm38413, ENSMUSG00000088742, Gpat3, Nkx6-1, ENSMUSG00000092354, ENSMUSG00000106586, Mapk10, Ptpn13, 1700016H13Rik, ENSMUSG00000097877, Dspp, Dmp1, Gbp10, Gm43302, Gbp6, Gm26519, Barhl2, Gm43422, Tgfbr3,
Ephx4, Gm42902, ENSMUSG00000089628, 1700028K03Rik, Mtf2, Pde6b, Slc49a3, ENSMUSG00000060730, Fgfrl1, Rnf212, Golga3, ENSMUSG00000086247, Lrcol1, Ulk1, Gm43677, Gm43676, Gm43118, C130026L21Rik, ENSMUSG00000104538, Tpst2, Tfip11, Myo18b, Crybb3, Gm43246, Lhfpl7,
Selplg, Usp30, ENSMUSG00000107256, 4930519G04Rik, Oasl2, Oasl1, Gm13822, ENSMUSG00000086054, ENSMUSG00000094377, ENSMUSG00000096243, ENSMUSG00000090728, B230112J18Rik, 4933424N20Rik, Gm42853, ENSMUSG00000041512, Gm43122, Pebp1, Gm3786, Tesc, Gm42545, Gm26411, Fbxw8, Spring1, Rnft2, Gm30657,
ENSMUSG00000082365, Gm43785, Gm43275, Gm43274, 1700081H04Rik, ENSMUSG00000106991, Tbx3os1, ENSMUSG00000107063, Rbm19, Sds, Slc8b1, Ddx54, Gm43579, Rph3a, Gm42930, Atxn2, ENSMUSG00000104872, LOC118568726, Myl2, Hvcn1, Fam216a, Gpn3, Anapc7, Gm15846, Gm22965,
Gm43301, Ift81, P2rx7, Anapc5, Rnf34, Morn3, Gm15857, ENSMUSG00000104830, Mlxip, Gm15747, Gm43813, Zcchc8, Hcar1, Snrnp35, Bri3bp, Tmem132c, Gm42980, ENSMUSG00000104980, Fzd10, Zfp11, Septin14, Mrps17, Vkorc1l1, ENSMUSG00000107216, ENSMUSG00000104987,
Gm43483, Gm42992, Gm43188, Gm43186, ENSMUSG00000084729, Mir3965, Gm42885, ENSMUSG00000072573, Cldn13, ENSMUSG00000080473, Mir7035, Mir721, ENSMUSG00000092402, 4933404O12Rik, Plod3, Znhit1, Ap1s1, ENSMUSG00000106190, Ufsp1, ENSMUSG00000106237, Tfr2, Ppp1r35, Pilrb2, Gm43495, ENSMUSG00000105787,
Gm29127, Zkscan1, Gm43493, Mir25, Mir106b, Mir93, ENSMUSG00000106127, Gm42424, Elfn1, Grifin, Ttyh3, Ap5z1, Fbxl18, Rbakdn, Gm43397, Usp42, ENSMUSG00000098039, Gm23995, Zkscan5, Gpr12, Cdx2, Gm15721, 8430423G03Rik, Gm15411, Alox5ap,
ENSMUSG00000107271, Gm20488, Wdr95, Rxfp2, ENSMUSG00000106738, Samd9l, Hepacam2, Gm44432, Gm26736, Gm26556, Pdk4, Slc25a13, Gm20619, Dlx5, Rnps1-ps, Col28a1, Nxph1, Gm44411, Gm44446, Gm29591, ENSMUSG00000098570, ENSMUSG00000098791, Asz1, ENSMUSG00000093271, ENSMUSG00000106871,
Iqub, Lmod2, Gm20756, Mir129-1, Lep, Garin1b, ENSMUSG00000104796, Flnc, Kcp, ENSMUSG00000097137, ENSMUSG00000065343, Cpa2, ENSMUSG00000086854, ENSMUSG00000086542, ENSMUSG00000099073, Gm44296, ENSMUSG00000086922, Gm43800, Gm14532, 1700012A03Rik, Gm42895, Lrguk, ENSMUSG00000081196, ENSMUSG00000081991, Akr1b7,
ENSMUSG00000060411, Gm43748, Gm23435, Slc13a4, 1700065J11Rik, Fmc1, Tbxas1, Hipk2, Gm42962, 8030453O22Rik, Adck2, Ndufb2, Gm16272, Mgam, Trbv3, Trbv12-1, ENSMUSG00000104254, Trbv29, Try4, Trbj2-1, Trbj2-2, Trbj2-3, Trbj2-4, Trbj2-5, Trbj2-7,
Trbj2-6, Trpv5, Gstk1, Clcn1, Or10ac1, Gm17472, Arhgef5, Gm25283, Rny3, Pdia4, ENSMUSG00000093085, Gm38804, Gimap4, Gm44226, Gm7932, Gm44764, Aoc1l3, Malsu1, ENSMUSG00000107916, Gm44219, Npy, Gsdme, Cycs, 5430402O13Rik, Gm44109,
Gm32479, ENSMUSG00000099068, ENSMUSG00000098749, ENSMUSG00000085696, 5730596B20Rik, Gm29430, Hoxa5, Hoxa6, Hoxa3, Gm28308, ENSMUSG00000099248, Evx1os, ENSMUSG00000081872, ENSMUSG00000086946, Plekha8, Aqp1, Itprid1, Kbtbd2, ENSMUSG00000108080, Fkbp9, Vmn1r11, Gm44016, Gm43892, Smarcad1, Gm44058,
Gm44060, ENSMUSG00000082115, 2610300M13Rik, Mad2l1, Gm44052, Il12rb2, Igkv2-137, Igkv14-130, Igkv14-126, Igkv11-125, Igkv11-114, Igkv2-112, Igkv14-111, Igkv2-109, Igkv15-101, Igkv10-96, Igkv10-95, Igkv19-93, ENSMUSG00000092746, ENSMUSG00000104690, Igkv12-44, ENSMUSG00000096560, Igkv8-26, Igkv8-24, Igkv8-18,
Gm8853, Igkj1, Igkj2, Igkj3, Igkj4, Igkj5, Rpia, Smyd1, Gm26628, Sh2d6, Gm15402, Tcf7l1, Gm44475, Gm4874, Mrpl19, Gm44202, Gm20383, Hk2, Gm32591, Loxl3, Aup1, Htra2, Tlx2, 1700003E16Rik, Wdr54,
Actg2, Stambp, ENSMUSG00000088031, Gm33024, ENSMUSG00000107926, Smyd5, Cct7, Pradc1, Nat8f2, ENSMUSG00000106784, Dusp11, 4930553P18Rik, Gm44089, Snrpg, A430078I02Rik, ENSMUSG00000101655, Gm28720, Gm43936, Gm44386, Gm43904, ENSMUSG00000108042, Gm43937, Gm44178, 4933427D06Rik, Vmn1r54,
Cfap100, Klf15, Gm44117, Gm45901, ENSMUSG00000107397, ENSMUSG00000097693, 1810044D09Rik, Xpc, Lsm3, Gm45215, Gm45218, Gm45217, Ccdc174, Gm44712, ENSMUSG00000087317, Mrps25, Tafa1, 4930595L18Rik, ENSMUSG00000107614, Gm6681, Gm33201, Gm18422, Gm44107, Gxylt2, Cntn6,
Gm19757, Il5ra, Edem1, ENSMUSG00000100219, Cav3, ENSMUSG00000108215, Rpusd3, Il17re, Gm44199, ENSMUSG00000097671, Irak2, Gm43963, Gm26982, Ghrl, ENSMUSG00000107411, Gm44331, Pparg, Tmem40, Gm44206, Efcab12, H1f8, Or6d12, Or6d14, Gm43930, ENSMUSG00000108038,
ENSMUSG00000107434, Fxyd4, Ret, ENSMUSG00000080719, Rad52, ENSMUSG00000097831, B4galnt3, Gm44074, Atp6v1e1, Bid, Pex26, Gm15856, Gm43934, A2m, Mug1, Aicda, Dppa3, Gm10224, Vmn2r19, Vmn2r23, Vmn2r24, Gm21023, Vmn2r-ps34, 1700027F06Rik, ENSMUSG00000107552,
C1ra, C1rb, ENSMUSG00000065765, Mir8113, Tnfrsf1a, Gm24947, Dyrk4, Ccnd2, ENSMUSG00000106755, Gm38404, Gm42739, Gm44056, Gm44190, Tex52, Gm44596, ENSMUSG00000107800, BC064078, Gm44120, Styk1, Gm43943, ENSMUSG00000107694, Gm43952, ENSMUSG00000108196, Crebl2, Gm44238,
Gm22881, Hebp1, Pbp2, Gm50630, Ube2q2l, Gm6728, Gm43969, Smco3, Mgp, Eps8, ENSMUSG00000084477, ENSMUSG00000089616, Slco1a8, Slco1a6, ENSMUSG00000088239, Iapp, Slco1a5, Spx, St8sia1, Gm31108, Sox5, Sox5os2, Gm26666, ENSMUSG00000087277, Gm44428,
Gm15767, Ccdc91, ENSMUSG00000072660, ENSMUSG00000086019, Gm44022, Gm15779, Mir291a, Mir291b, Mir292, Mir292b, Mir295, Gm5340, Mir935, ENSMUSG00000107985, Gm44921, Gm44920, Gm15929, Rps9, Tnni3, Gm18973, Ube2s, Gm36210, Zfp865, Gm45069, Zfp28,
Gm20715, Or2bd2, Zfp954, Gm44697, Vmn1r74, 2900092C05Rik, ENSMUSG00000082872, Gm4247, ENSMUSG00000109724, Rnf225, Gm29638, 1810019N24Rik, Zbtb45, Mzf1, Sult2a4, C5ar2, ENSMUSG00000065893, Gm44589, Gm29442, Ceacam9, Pnma8a, ENSMUSG00000109235, Gm44566, Ccdc61, Dmwd,
Gipr, Gm25134, ENSMUSG00000089636, Ercc2, A930016O22Rik, Nkpd1, Gm45114, Gm16175, Bcl3, Gm44576, Zfp114, Zfp111, Zfp109, Zfp108, ENSMUSG00000118562, Kcnn4, Gm50092, Ethe1, Zfp575, Lypd3, ENSMUSG00000097215, Dmrtc2, Lypd4, Rps19, Rabac1,
Cxcl17, ENSMUSG00000108304, Erich4, Tgfb1, Axl, Gm29763, ENSMUSG00000108415, ENSMUSG00000108692, Egln2, Gm20479, Blvrb, Zfp974, Zfp780b, Psmc4, Fcgbpl1, ENSMUSG00000108968, Paf1, Med29, Sycn, Nccrp1, Acp7, Sirt2, Nfkbib, Ech1, Lgals4,
Gm10648, ENSMUSG00000109307, Ryr1, Ggn, ENSMUSG00000046958, Zfp84, Mir1964, Zfp30, Zfp940, Gm26554, Zfp420, Zfp27, Zfp383, Zfp382, Zfp146, Gm5113, Alkbh6, Tyrobp, Hspb6, Zbtb32, Upk1a, Pmis2, Ffar3, ENSMUSG00000102002, Chst8,
Pepd, Cep89, Faap24, Slc7a9, ENSMUSG00000108711, ENSMUSG00000099715, ENSMUSG00000093540, ENSMUSG00000108332, Gm44573, ENSMUSG00000092191, Gm44539, Siglecg, Lim2, Gm44816, Klk7, Klk1b2-ps, Klk1b26, Gm45126, Gm44779, Klk1b3, Gm18905, Gm7238, Josd2, Gm44646, Spib,
Nr1h2, Gm18256, 2310016G11Rik, Izumo2, ENSMUSG00000109111, Cpt1c, Prr12, Gfy, Dkkl1, Cd37, Ntf5, Ftl1, ENSMUSG00000110350, Tulp2, Fgf21, Grwd1, ENSMUSG00000110020, Gm18706, Gm45487, Gm45486, ENSMUSG00000094229, Gm45311, ENSMUSG00000109624, Gm5331, Ldhc,
Uevld, ENSMUSG00000109637, Misfadt, Misfa, Tmem86a, Gm45474, LOC102637012, Gm45041, Gm37613, Gm44913, Dbx1, Nipa2, ENSMUSG00000087178, Oca2, Atp10a, Gm18453, Mir344g, A330076H08Rik, Gm32633, Gm44719, Mphosph10, Mcee, Gm44794, Gm23042, Gm10974,
Gm44753, ENSMUSG00000109039, ENSMUSG00000109342, Gm44669, Gm39027, Gm38584, Gm44535, ENSMUSG00000108821, Gm29683, Gm44948, Nr2f2, B130024G19Rik, ENSMUSG00000109028, 6030442E23Rik, Gm28746, ENSMUSG00000108778, Gm44758, Gm44734, Gm4971, Gm30459, Gm44835, ENSMUSG00000087896, Agbl1, ENSMUSG00000104817, Gm44815,
Gm44639, ENSMUSG00000108460, Rlbp1, Rhcg, ENSMUSG00000108506, Gm44949, Ttll13, Ngrn, Gm44931, Gm15880, Nmb, Gm45718, Ndufs6b, Ramac, Sh3gl3, Gm45089, ENSMUSG00000109383, ENSMUSG00000108861, Gm44723, Gm45838, ENSMUSG00000097016, ENSMUSG00000109341, Or14a258, Nox4, Gm44751,
Gm44704, Me3, ENSMUSG00000092071, Hikeshi, Eed, E230029C05Rik, ENSMUSG00000062235, Dlg2, Gm45161, Fam181b, ENSMUSG00000054061, ENSMUSG00000108532, ENSMUSG00000108628, Gm15413, Gm45186, Omp, Gm44980, Gucy2d, Gm45132, Mogat2, Klhl35, ENSMUSG00000108985, Gm44571, Gm37716, ENSMUSG00000099137,
ENSMUSG00000081359, Fam168a, Gm44953, Mir3102, P2ry6, Gm45548, ENSMUSG00000110301, Lrrc51, Trpc2, Or52m1, Or51a7, Gm45471, Or52h9, Or6i1-ps1, ENSMUSG00000057215, Ppfibp2, ENSMUSG00000088237, Gm18944, ENSMUSG00000109107, Stk33, 1700095J03Rik, Nrip3, Gm17219, Irag1, ENSMUSG00000109808,
ENSMUSG00000077902, Bmal1, ENSMUSG00000101755, Cyp2r1, Gm15500, Gm45017, ENSMUSG00000030664, 1110004F10Rik, ENSMUSG00000087621, ENSMUSG00000108650, Gm44777, Gm4366, Itpripl2, Tmc7, B230311B06Rik, Tmc5, Gm26147, Gm45792, Dnah3, Crym, Gm15774, Gm45047, Igsf6, Otoa, Scnn1b,
Gm44985, Chp2, Gm45191, Gm14389, Rbbp6, ENSMUSG00000108452, Lcmt1, 3100003L05Rik, Gm45092, ENSMUSG00000045928, Il21r, Gm30928, Tufm, Mir7059, Gdpd3, Kif22, ENSMUSG00000064429, Spn, Cd2bp2, ENSMUSG00000000486, ENSMUSG00000108760, ENSMUSG00000074184, Zfp689, B130055M24Rik, Mir7060,
ENSMUSG00000099579, Zfp629, Setd1a, Gm49388, ENSMUSG00000108696, Itgax, ENSMUSG00000108531, Gm32816, ENSMUSG00000108614, ENSMUSG00000096557, Gm43580, Gm4259, ENSMUSG00000109104, 2310057M21Rik, Gm44546, Gm44891, Chst15, Gm16764, Gm15582, ENSMUSG00000110026, Gm45671, Mmp21, D7Ertd443e, Foxi2, C030029H02Rik,
9430038I01Rik, Tcerg1l, Gm45686, Gm45613, ENSMUSG00000098629, Utf1, Mir202, ENSMUSG00000085354, Mir7686, Zfp511, Tubgcp2, Msx3, Fuom, Paox, Or6ae1, Or12j3, Or13a24, Or13a28, Urah, Gm5905, Hras, Lrrc56, Irf7, Gm16982, Muc2,
Tollip, Mir3104, ENSMUSG00000109592, Krtap5-26, Krtap5-23, Gm47762, ENSMUSG00000090455, Krtap5-1, Lsp1, Nctc1, ENSMUSG00000099143, Gm6471, Tspan32, Gm38095, Tnfrsf26, E230032D23Rik, Mrgprg, Gm44999, Gm44930, ENSMUSG00000096999, LTO1, Bc1, Smim38, Saxo5, Retn,
ENSMUSG00000074485, Gm7389, Tgfbr3l, ENSMUSG00000098978, ENSMUSG00000109056, Gm45076, Gm44516, ENSMUSG00000095279, ENSMUSG00000109432, 3930402G23Rik, Gm44956, ENSMUSG00000096957, Gm7600, Gm6524, ENSMUSG00000093319, Spaca7b, Tex29, Gm15875, A230072I06Rik, F10, Mir7065, Grk1, ENSMUSG00000110278, Cdc16, ENSMUSG00000106670,
Gm45271, Gm24469, ENSMUSG00000090334, ENSMUSG00000083218, ENSMUSG00000098476, 2610005L07Rik, Defb9, Ikbkb, Gm45555, Mir486, Mir3107, Gm45165, ENSMUSG00000053979, Gm16933, Gm39147, Gm16159, Letm2, ENSMUSG00000043794, Gm45343, Gm45413, Gm45371, ENSMUSG00000109603, Chrna6, Gm45861, ENSMUSG00000097776,
Rnf122, Tti2, Snord13, Ubxn8, Gm39157, Gm45817, Dctn6, Dusp4, Lrp13, Gm35520, AI429214, ENSMUSG00000110236, Gm6213, Micu3, Pdgfrl, AY512931, F11, Gm45458, Ccdc110, Gm45253, Gm22857, Rwdd4a, Trappc11, Gm31786, Gm45829,
Gm45554, Asb5, Gpm6a, ENSMUSG00000110419, Gm45356, Gm5740, Nek1, Gm16178, Gm45517, ENSMUSG00000109818, ENSMUSG00000109579, ENSMUSG00000110157, Gm10663, Gm25275, Gm10660, Nat1, Nat3, Atp13a1, Gmip, Crlf1, Lrrc25, Mir7240, Il12rb1, Rpl18a, Gm10654,
Niban3, ENSMUSG00000110569, Or2z9, Ap1m1, Klf2, Mir7068, Gm45704, Isx, Gm45820, Gm45714, Gm45574, Ttc29, Gm45602, Gm8079, Gm45433, Gab1, ENSMUSG00000109587, Gm17072, Noazfp, ENSMUSG00000110580, Asf1b, Gm10644, ENSMUSG00000074215, Mir709, Mir181c,
Mir181d, Gm50464, Dand5, Wdr83, Wdr83os, Cks1brt, ENSMUSG00000090043, Gm27208, Gm2716, Cnep1r1, Gm35850, ENSMUSG00000090778, Gm45293, ENSMUSG00000099664, ENSMUSG00000110274, Gm45332, Gm45334, Crnde, Irx5, ENSMUSG00000109669, Ces1e, Gm45786, ENSMUSG00000093005, Mt4, Gm15889,
Ccl17, Adgrg5, Adgrg3, Spmip8, Cfap263, ENSMUSG00000081436, Slc38a7, ENSMUSG00000077272, Cdh8, A330008L17Rik, Gm45258, Gm39234, ENSMUSG00000099465, Matcap1, ENSMUSG00000110611, Gfod2, Nfatc3, Gm27956, ENSMUSG00000060019, ENSMUSG00000110528, Txnl4b, Dhx38, Pkd1l3, Atxn1l, Gm17720,
Tle7, Calb2, Mtss2, ENSMUSG00000090039, ENSMUSG00000118613, Clec18a, Ctrb1, Chst5, Vat1l, ENSMUSG00000089723, Pkd1l2, Bco1, Sdr42e1, Wfdc1, ENSMUSG00000110453, Meak7, Crispld2, ENSMUSG00000097097, 1700030M09Rik, Gm17786, Gm45833, Gm45353, Il17c, ENSMUSG00000110656, Gm26497,
A530010L16Rik, Rpl13, ENSMUSG00000064450, Gm4316, Mc1r, Gm38092, ENSMUSG00000095723, Acta1, Gm29773, Nup133, ENSMUSG00000089745, Capn9, Fsaf1, Gnpat, Gm16237, 4930567H12Rik, Map10, Gm31718, ENSMUSG00000075864, ENSMUSG00000092896, Mir5618, Birc3, Yap1, Gm45494, Cep126,
1700128F08Rik, Gm47517, 1700019J19Rik, Gm47559, ENSMUSG00000111097, Amotl1, ENSMUSG00000111085, ENSMUSG00000077614, Mir7650, Gm16568, Deup1, Gm5119, ENSMUSG00000105805, ENSMUSG00000111743, Zfp266, Rdh8, Gm53025, Ppan, Gm24067, Gm23008, Mir7081, Fdx2, Gm49373, ENSMUSG00000097439, S1pr5,
Gm48303, Gm39302, Ilf3, ENSMUSG00000110915, Dnm2, Ccdc159, Tmem205, ENSMUSG00000109765, 1810064F22Rik, Gm16164, Npsr1, Gm48255, Gm48331, B3gat1, Gm15606, Gm47716, Adamts15, Gm31408, Gm8171, Kcnj5, Gm39317, Kcnj1, Gm22060, Gm27201, Gm38346,
Fli1, Gm31871, Gm27240, Gm32171, Pate1, Gm48407, Gm27219, Tmem218, Nrgn, Panx3, ENSMUSG00000101963, Or10s1, ENSMUSG00000087047, Gm5055, Gm48277, Clmp, ENSMUSG00000111189, Bsx, Crtam, Gm48611, Gm48736, Mir100, Gm48742, Gm35835, Tecta,
ENSMUSG00000076355, Grik4, ENSMUSG00000111133, Oaf, Trim29, Gm36799, Gm20444, Cbl, C2cd2l, Dpagt1, ENSMUSG00000060467, Gm26306, Cxcr5, Gm47230, ENSMUSG00000111264, Gm47239, Gm24166, ENSMUSG00000111082, Mpzl3, Gm48840, Gm20612, Bace1, Gm48529, Apoa1, Apoc3,
Gm47544, Gm39329, ENSMUSG00000111669, Gm47160, Nxpe1-ps, Htr3b, Cldn25, Ankk1, Gm47543, ENSMUSG00000110916, Bco2, Tex12, Sdhd, Timm8b, Hoatz, Btg4, Pou2af1, ENSMUSG00000099213, Ddx10, Rps6-ps3, ENSMUSG00000087801, Acsbg1, ENSMUSG00000110867, Ireb2, Psma4,
AY074887, Gm47887, Isl2, Gm17226, Rcn2, Gm29322, Hmg20a, Peak1, Gm47178, Gm26868, Cimap1c, Snupn, Ptpn9, Ppcdc, Gm47271, Gm49759, Gm20275, Thsd4, Larp6, ENSMUSG00000095956, Uaca, Gm5122, ENSMUSG00000111169, ENSMUSG00000074256, ENSMUSG00000088743,
Spesp1, Gm7653, Skor1, Gm6257, Smad6, 1700055C04Rik, ENSMUSG00000093759, ENSMUSG00000093239, Uchl4, Pif1, Zfp609, Snx22, Usp3, BC050972, Gm47110, ENSMUSG00000111621, Foxb1, Fam81a, Gm32511, Gm37663, Gm37581, Pygo1, Gm44503, Dnaaf4, Arpp19,
ENSMUSG00000111222, ENSMUSG00000093211, Klhl31, Gm47790, Gm47795, Gm23609, ENSMUSG00000111335, LOC118567730, Cd109, ENSMUSG00000091147, Gm47499, ENSMUSG00000110856, Gm28477, Gm39384, Gm47604, Prss35, Gm37941, Tbx18, Gm37374, Gm2324, Gm28231, ENSMUSG00000094179, ENSMUSG00000094263, ENSMUSG00000096191, Bcl2a1a,
Gm47410, 4930524O08Rik, Rasgrf1, Tbc1d2b, Gm18378, Gm25417, ENSMUSG00000101357, Gm5370, Mir7656, Gm38375, Gm8520, ENSMUSG00000085541, Rbp1, Gm37113, Mrps22, Prr23a3, Foxl2, Foxl2os, Dzip1l, Cldn18, Gm24338, Mir7243, ENSMUSG00000088324, Gm5627, Trf,
ENSMUSG00000085168, Tmem108, Gm47000, Dnajc13, Gm37563, Gm47575, Gm9451, Tlr9, Iqcf6, 6430571L13Rik, Naa80, Gnat1, ENSMUSG00000102375, Rbm6, Gm23856, Actl11, Traip, ENSMUSG00000088955, Cdhr4, Gm20529, Mst1, 4930447F24Rik, Nicn1, Usp4, 1700102P08Rik,
Qars1, Mir425, ENSMUSG00000092915, Mir191, Slc25a20, Gm24259, ENSMUSG00000106208, Mir6236, Mir8107, Prss44, Prss43, Prss45, Prss50, Als2cl, Tmie, Fam240a, Cripto, Gm10030, Ccrl2, Mlh1, Epm2aip1, 2900079G21Rik, AU023762, Ccr4, ENSMUSG00000052724,
Gm16142, Gm18489, ENSMUSG00000084608, ENSMUSG00000103968, Vill, Scn10a, Cx3cr1, ENSMUSG00000111792, Mobp, ENSMUSG00000082356, Gm18101, ENSMUSG00000110730, Gm34425, 1700020M21Rik, Mir7090, Ulk4, ENSMUSG00000110863, ENSMUSG00000110751, Gm47097, Higd1a, ENSMUSG00000111079, 1700048O20Rik, Gm49343, Gm47126, Gm35549,
1110059G10Rik, Kif15, Scp2-ps2, Sacm1l, Lztfl1, Ccr1l1, Ccr5, Gm47183, Ezhip, Ccdc22, Gm36995, ENSMUSG00000082617, Kcnd1, Otud5, Pqbp1, Timm17b, Gata1, ENSMUSG00000088211, Ebp, Slc38a5, Gm14493, ENSMUSG00000083439, Gm14635, Mpc1l, AA414768,
5730405O15Rik, Araf, Syn1, ENSMUSG00000087586, Slc6a14, ENSMUSG00000088701, Gm24535, Zcchc12, Lonrf3, Slc25a43, Nkap, Akap14, ENSMUSG00000087390, Gm14565, 6030498E09Rik, ENSMUSG00000104879, Gm14615, ENSMUSG00000089443, Rab33a, Fsip2l, Rap2c, Phf6, Plac1, Rtl8a, Rtl8b,
Ct55, Zfp36l3, ENSMUSG00000081119, ENSMUSG00000086711, Mmgt1, Map7d3, Vgll1, Arhgef6, Rbmx, Zic3, Gm26351, F9, ENSMUSG00000046993, Ldoc1, Styx-ps, Aff2, Eola1, Cd99l2, Fate1, Pnma3, Atp2b3, Ccnq-ps1, Pnck, Plxnb3, Idh3g,
Ssr4, Gm14817, Arhgap4, Gab3, Gm25520, Mpp1, ENSMUSG00000080254, Gm15378, Gm14748, Mageb16, Gm14733, ENSMUSG00000088097, Dmd, Gm23454, Pola1, ENSMUSG00000080995, Eif2s3x, Fam90a1b, Apoo, Pgr15l, Ar, ENSMUSG00000085314, Tex11, LOC118568451, Gm24061,
Snx12, Foxo4, Nlgn3, Gjb1, Ogt, Cxcr3, Ercc6l, ENSMUSG00000084142, Gm9050, ENSMUSG00000031325, ENSMUSG00000098825, ENSMUSG00000099287, Zcchc13, Nexmif, Atrx, Cox7b, ENSMUSG00000081081, Cysltr1, Lpar4, P2ry10b, Gpr174, Chmp1b2, Tent5d, 5730416F02Rik, Zfp711,
Gm14946, Tspan6, ENSMUSG00000070641, Timm8a1, Gm15154, Mir7093, Nxf2, Nxf7, Gprasp1, Armcx5, Bhlhb9, Tceal5, Bex1, Bex3, Rab9b, Gm25770, ENSMUSG00000082011, ENSMUSG00000081349, Radx, ENSMUSG00000084645, Mir3475, ENSMUSG00000082031, Mid2, Tex13b, Gm15079,
Col4a6, Gucy2f, Kcne5, Tmem164, Capn6, ENSMUSG00000105967, Sertm2, Gm8199, Gm15067, Htr2c, Alas2, Mir3620, Apex2, Tro, Hsd17b10, Usp51, Rragb, Cypt3, Kctd12b, Nbdy, ENSMUSG00000109128, Prdx4, Map3k15, Pdha1, Grpr,
Zrsr2, Siah1b, Bmx, Glra2, Gemin8, Egfl6, ENSMUSG00000087677, Uty, Ddx3y
